microRNA set: 1-phosphatidylinositol-3-kinase activity (GO:0016303)
Species: Homo sapiens
Database: miEAA, GO Annotations indirect mature

microRNAs (241):
hsa-let-7i-5p, hsa-miR-1-3p, hsa-miR-100-5p, hsa-miR-101-3p, hsa-miR-101-5p, hsa-miR-106a-5p, hsa-miR-10a-5p, hsa-miR-10b-5p, hsa-miR-1207-3p, hsa-miR-1224-3p, hsa-miR-1236-3p, hsa-miR-124-3p, hsa-miR-125a-3p, hsa-miR-125a-5p, hsa-miR-125b-5p, hsa-miR-126-3p, hsa-miR-127-3p, hsa-miR-1277-5p, hsa-miR-1279, hsa-miR-128-3p, hsa-miR-129-5p, hsa-miR-1306-5p, hsa-miR-130b-5p, hsa-miR-132-3p, hsa-miR-139-5p,
hsa-miR-142-3p, hsa-miR-1470, hsa-miR-148b-3p, hsa-miR-149-5p, hsa-miR-150-5p, hsa-miR-152-3p, hsa-miR-155-5p, hsa-miR-15b-5p, hsa-miR-17-5p, hsa-miR-181a-5p, hsa-miR-181b-5p, hsa-miR-181c-5p, hsa-miR-181d-5p, hsa-miR-182-5p, hsa-miR-1827, hsa-miR-186-3p, hsa-miR-18a-3p, hsa-miR-18a-5p, hsa-miR-18b-5p, hsa-miR-190a-3p, hsa-miR-1910-3p, hsa-miR-193a-5p, hsa-miR-196b-5p, hsa-miR-199a-5p, hsa-miR-19a-3p,
hsa-miR-19b-3p, hsa-miR-203a-3p, hsa-miR-204-3p, hsa-miR-21-5p, hsa-miR-2114-5p, hsa-miR-2117, hsa-miR-212-5p, hsa-miR-218-1-3p, hsa-miR-218-5p, hsa-miR-219b-3p, hsa-miR-22-3p, hsa-miR-223-3p, hsa-miR-2467-3p, hsa-miR-25-3p, hsa-miR-25-5p, hsa-miR-26a-5p, hsa-miR-26b-5p, hsa-miR-27a-3p, hsa-miR-29b-2-5p, hsa-miR-29b-3p, hsa-miR-302b-5p, hsa-miR-302d-5p, hsa-miR-302f, hsa-miR-30a-5p, hsa-miR-30b-5p,
hsa-miR-30c-5p, hsa-miR-30d-5p, hsa-miR-30e-5p, hsa-miR-3124-3p, hsa-miR-3133, hsa-miR-3136-3p, hsa-miR-3144-3p, hsa-miR-3148, hsa-miR-3163, hsa-miR-3192-5p, hsa-miR-32-5p, hsa-miR-329-3p, hsa-miR-331-3p, hsa-miR-335-5p, hsa-miR-346, hsa-miR-34a-5p, hsa-miR-3612, hsa-miR-3613-3p, hsa-miR-362-3p, hsa-miR-362-5p, hsa-miR-3622a-3p, hsa-miR-3622b-3p, hsa-miR-363-3p, hsa-miR-367-3p, hsa-miR-3679-3p,
hsa-miR-3689a-5p, hsa-miR-3689b-5p, hsa-miR-3689e, hsa-miR-3689f, hsa-miR-371a-5p, hsa-miR-371b-5p, hsa-miR-372-5p, hsa-miR-373-3p, hsa-miR-373-5p, hsa-miR-374a-5p, hsa-miR-375-3p, hsa-miR-376c-3p, hsa-miR-377-3p, hsa-miR-378a-5p, hsa-miR-3929, hsa-miR-3934-5p, hsa-miR-3941, hsa-miR-3973, hsa-miR-3978, hsa-miR-410-3p, hsa-miR-421, hsa-miR-422a, hsa-miR-4262, hsa-miR-4277, hsa-miR-4286,
hsa-miR-4314, hsa-miR-432-5p, hsa-miR-4320, hsa-miR-4424, hsa-miR-4433a-3p, hsa-miR-4438, hsa-miR-4454, hsa-miR-4469, hsa-miR-4478, hsa-miR-4490, hsa-miR-4537, hsa-miR-4635, hsa-miR-4646-5p, hsa-miR-4649-3p, hsa-miR-4667-3p, hsa-miR-4668-3p, hsa-miR-4672, hsa-miR-4679, hsa-miR-4682, hsa-miR-4690-3p, hsa-miR-4695-5p, hsa-miR-4699-5p, hsa-miR-4709-3p, hsa-miR-4722-5p, hsa-miR-4735-3p,
hsa-miR-4747-3p, hsa-miR-4747-5p, hsa-miR-4753-3p, hsa-miR-4757-5p, hsa-miR-4768-3p, hsa-miR-4774-5p, hsa-miR-4786-5p, hsa-miR-4789-3p, hsa-miR-4789-5p, hsa-miR-4795-5p, hsa-miR-483-3p, hsa-miR-485-5p, hsa-miR-490-5p, hsa-miR-5007-3p, hsa-miR-500a-3p, hsa-miR-5011-5p, hsa-miR-5087, hsa-miR-511-3p, hsa-miR-518a-5p, hsa-miR-5196-5p, hsa-miR-520g-3p, hsa-miR-520h, hsa-miR-543, hsa-miR-544a, hsa-miR-544b,
hsa-miR-548a-3p, hsa-miR-548ao-5p, hsa-miR-548ar-3p, hsa-miR-548ax, hsa-miR-548az-3p, hsa-miR-548c-3p, hsa-miR-548e-3p, hsa-miR-548f-3p, hsa-miR-548g-3p, hsa-miR-551b-5p, hsa-miR-5579-5p, hsa-miR-5580-3p, hsa-miR-5582-3p, hsa-miR-5583-3p, hsa-miR-5685, hsa-miR-572, hsa-miR-582-5p, hsa-miR-603, hsa-miR-6124, hsa-miR-616-5p, hsa-miR-619-5p, hsa-miR-650, hsa-miR-6504-3p, hsa-miR-6506-5p, hsa-miR-6507-3p,
hsa-miR-6511a-5p, hsa-miR-655-5p, hsa-miR-658, hsa-miR-659-3p, hsa-miR-663a, hsa-miR-665, hsa-miR-6744-3p, hsa-miR-6746-5p, hsa-miR-6759-3p, hsa-miR-6765-3p, hsa-miR-6768-5p, hsa-miR-6771-5p, hsa-miR-6778-3p, hsa-miR-6787-3p, hsa-miR-6790-3p, hsa-miR-6807-5p, hsa-miR-6808-5p, hsa-miR-6809-3p, hsa-miR-6813-3p, hsa-miR-6821-3p, hsa-miR-6830-5p, hsa-miR-6840-3p, hsa-miR-6878-3p, hsa-miR-6884-5p, hsa-miR-6893-5p,
hsa-miR-7-5p, hsa-miR-7151-3p, hsa-miR-7151-5p, hsa-miR-7155-3p, hsa-miR-7160-5p, hsa-miR-7162-3p, hsa-miR-764, hsa-miR-8068, hsa-miR-8070, hsa-miR-8077, hsa-miR-8485, hsa-miR-877-3p, hsa-miR-92a-3p, hsa-miR-92b-3p, hsa-miR-940, hsa-miR-98-5p
